microRNA set: GO0016462 pyrophosphatase activity
Species: Homo sapiens
Database: miEAA, miRWalk GO mature

microRNAs (10):
hsa-let-7e-5p, hsa-miR-130b-3p, hsa-miR-155-5p, hsa-miR-18a-3p, hsa-miR-196a-5p, hsa-miR-19b-3p, hsa-miR-204-5p, hsa-miR-23a-3p, hsa-miR-769-5p, hsa-miR-93-5p
